Organism: Homo sapiens
Source: miEAA, GO Annotations indirect mature

microRNAs (70):
hsa-miR-1-3p hsa-miR-103a-3p hsa-miR-106a-5p hsa-miR-106b-5p hsa-miR-107 hsa-miR-1238-3p hsa-miR-124-3p hsa-miR-1261 hsa-miR-16-5p hsa-miR-17-5p hsa-miR-1911-3p hsa-miR-192-5p hsa-miR-194-5p hsa-miR-196b-5p hsa-miR-199a-5p hsa-miR-203a-3p hsa-miR-208a-5p hsa-miR-208b-5p hsa-miR-20a-5p hsa-miR-20b-5p hsa-miR-26b-5p hsa-miR-3140-3p hsa-miR-3201 hsa-miR-335-5p hsa-miR-338-5p
hsa-miR-34a-5p hsa-miR-34b-5p hsa-miR-34c-5p hsa-miR-3609 hsa-miR-3973 hsa-miR-4277 hsa-miR-4446-5p hsa-miR-4463 hsa-miR-4468 hsa-miR-4514 hsa-miR-4517 hsa-miR-4642 hsa-miR-4645-5p hsa-miR-4673 hsa-miR-4691-5p hsa-miR-4692 hsa-miR-4720-5p hsa-miR-4722-5p hsa-miR-4731-3p hsa-miR-4791 hsa-miR-4796-3p hsa-miR-4799-3p hsa-miR-4801 hsa-miR-5004-3p hsa-miR-5193
hsa-miR-519d-3p hsa-miR-520g-3p hsa-miR-520h hsa-miR-526b-3p hsa-miR-548ah-5p hsa-miR-556-5p hsa-miR-5588-5p hsa-miR-584-3p hsa-miR-6165 hsa-miR-627-3p hsa-miR-660-3p hsa-miR-670-3p hsa-miR-6749-3p hsa-miR-6753-5p hsa-miR-6792-3p hsa-miR-6814-5p hsa-miR-7-5p hsa-miR-766-5p hsa-miR-873-5p hsa-miR-93-5p

microRNA set: regulation of membrane repolarization during action potential (GO:0098903)
